ESTRADIOL 17B GLUCURONIDE
Homo sapiens, Probes & Drugs

Targets (5):
- ABCC2 (ATP binding cassette subfamily C member 2): cellular pActivity 4.88
- SLCO1B1 (solute carrier organic anion transporter family member 1B1): cellular pActivity 5.35
- SLC22A8 (solute carrier family 22 member 8): cellular pActivity 4.45
- ABCC4 (ATP binding cassette subfamily C member 4 (PEL blood group)): cellular pActivity 4.52
- ABCC1 (ATP binding cassette subfamily C member 1 (ABCC1 blood group)): cellular pActivity 4.66
